Gene list: positive regulation of programmed cell death (GO:0043068)
Species: Caenorhabditis elegans
Database: WormEnrichr library Coexpression Predicted GO Biological Process 2018
Set type: genes predicted for the term from their co-expression with genes already linked to it

Genes (118):
ags-3, alg-2, arf-1, asd-1, atg-2, bra-1, C17H11.6, C56E6.2, cam-1, cdc-25.2, cdl-1, ced-11, ceh-20, ceh-32, ceh-6, cfz-2, chd-3, cnt-2, coh-1, copz-1, cst-1, daf-19, dct-1, dhhc-1, dlg-1,
dpff-1, dpy-22, dpy-27, dpy-30, dsh-1, ebax-1, efn-4, egl-18, egl-26, egl-46, elof-1, elt-1, epc-1, epg-2, epg-7, ergi-1, eya-1, F14B4.1, F22B5.10, flwr-1, fox-1, gei-4, gldi-4, goa-1, grdn-1,
hbl-1, hel-1, his-72, hlh-2, hmg-1.2, hrpa-1, hrpa-2, ina-1, jmjd-3.1, kal-1, ldb-1, let-19, let-526, lgg-1, lgg-2, lgl-1, lin-66, lrch-1, lsy-2, mab-20, mag-1, mbk-2, mec-8, mig-10, mig-15,
mig-2, mls-2, nrde-3, nsy-1, pbrm-1, peli-1, pha-4, pix-1, pkn-1, plr-1, pros-1, ptrn-1, rab-14, rabr-1, rsp-2, rsp-4, rsp-6, sam-4, sax-3, sdn-1, sel-12, sex-1, sms-2, sop-2, sor-1,
sorf-1, spc-1, sup-37, swan-1, swsn-1, syd-2, syg-2, tam-1, tbx-2, tol-1, tsp-21, ubc-3, unc-37, unc-62, unc-84, vab-3, zag-1, ztf-11
